Drug targets in DrugBank (Homo sapiens), drug, status and target genes

Nicotine (approved): CHRNA2, CHRNA6, CHRNA9, CHRNB4, CHRNA3, CHRNB2, CYP19A1, CHRNA10, CHRNA7, CHRNB3, CHAT, CHRNA4, CHRNA5
Pancuronium (approved): CHRNA2, CHRM2, CHRM3
Pipecuronium (approved): CHRNA2, CHRM2, CHRM3
Procaine (approved): CHRNA2, PLA2G4A, SCN10A, SLC6A3, KCNMA1, MAOA, DNMT1, DNMT3A, GRIN3A, HTR3A, ASPG
RPI-78M (status not stated): CHRNA2, CHRNA9, CHRNA10, CHRNA7, CHRNB2, CHRNA4
Rocuronium (approved): CHRNA2, CHRM2, HTR3A
Telavancin (approved): CHRNA2, CRHR1, CHRNA3
Tubocurarine (approved): CHRNA2, CHRNA7, ACHE, HTR3A
Vecuronium (approved): CHRNA2
Gantacurium (status not stated): CHRNA3
Levamisole (approved, withdrawn): CHRNA3, ALPG, ALPL
Varenicline (approved): CHRNA6, CHRNA7, CHRNA3, CHRNB2, CHRNA4
AVL-3288 (status not stated): CHRNA7
AZD-0328 (status not stated): CHRNA7
Acetylcholine (approved): CHRNA7, CHRM2, CHRM3, CHRM1, CHRM4
Alcuronium (experimental): CHRNA7
Benzgalantamine (approved): CHRNA7, ACHE, BCHE
Bradanicline (status not stated): CHRNA7
Choline salicylate (approved, nutraceutical): CHRNA7, PCYT1B, PCYT1A, ACHE, PLD1, BCHE, PLD2
Encenicline (status not stated): CHRNA7
Facinicline (status not stated): CHRNA7
GTS-21 (status not stated): CHRNA7
Galantamine (approved): CHRNA7, ACHE, BCHE
JNJ-39393406 (status not stated): CHRNA7
Spinosad (approved): CHRNA7
TC-6987 (status not stated): CHRNA7
ATG003 (status not stated): CHRNA9, CHRNA10
Lobeline (status not stated): CHRNA9, CHRNA10, CHRNA7, SLC18A2
CP-601927 (status not stated): CHRNB2, CHRNA4
Dexmecamylamine (status not stated): CHRNB2
Dianicline (status not stated): CHRNB2, CHRNA4
Ispronicline (status not stated): CHRNB2, CHRNA4
Physostigmine (approved): CHRNB2, ACHE, CHRNA4
Pozanicline (status not stated): CHRNB2, CHRNA4
Sofinicline (status not stated): CHRNB2, CHRNA4
TC-2216 (status not stated): CHRNB2, CHRNA4
Aminosalicylic acid (approved): CHUK, PLA2G2E, PTGS2, DHFR, PTGS1, ALOX5
(Diaminomethyl-Methyl-Amino)-Acetic Acid (experimental): CKM
Creatine (approved, nutraceutical): CKM, CKMT2, SLC6A8, CKMT1B, GAMT, CKB
D-arginine (experimental): CKM
